PD191414
Homo sapiens, Probes & Drugs

Targets (4):
- SCN9A (sodium voltage-gated channel alpha subunit 9): biochemical pActivity 6.49; cellular pActivity 6.49
- CYP3A4 (cytochrome P450 family 3 subfamily A member 4): biochemical pActivity 6.04
- SCN5A (sodium voltage-gated channel alpha subunit 5): biochemical pActivity 4.59; cellular pActivity 4.59
- CYP2C9 (cytochrome P450 family 2 subfamily C member 9): biochemical pActivity 6.75
